Organism: Homo sapiens
Source: Enrichr library BioPlex 2017
Set type: proteins that physically interact with the named protein or belong to its complex
Resource: http://bioplex.hms.harvard.edu/

Genes (12):
JADE2 DNAI7 CRYL1 P4HA2 DQX1 AK9 BPNT1 CDC16 TMOD4 SKAP1 LZTS2 NCAPH2

Gene set: MYO9A
